# positive regulation of centriole elongation

Organism: Sus scrofa
Source: Gene Ontology annotations
Aspect: biological process
Evidence codes: IBA biological aspect of ancestor; IEA electronic annotation

Any process that activates or increases the frequency, rate or extent of centriole elongation.

Genes annotated directly (1):
- PPP1R35 (protein phosphatase 1 regulatory subunit 35): involved in, IBA; IEA

Genes annotated directly: involved in, IEA (6):
- CCDC15 (coiled-coil domain containing 15)
- CEP120 (centrosomal protein 120)
- CEP295 (centrosomal protein 295)
- CPAP (centrosome assembly and centriole elongation protein)
- POC1B (POC1 centriolar protein B)
- VPS4B (vacuolar protein sorting 4 homolog B)

Identifier: GO:1903724
Synonyms: up regulation of centriole elongation; up-regulation of centriole elongation; upregulation of centriole elongation
Parent terms: is a positive regulation of centriole replication; is a regulation of centriole elongation
Regulates: positively regulates centriole elongation
